huMAP
Organism: Homo sapiens
Source: Enrichr
Each entry lists proteins that physically interact with the named protein or belong to its complex.

## DHX8
Genes: AQR, RAB43, PRPF19, NUDCD1, CCDC12, CACTIN

## LSM4
Genes: CRELD2, SLU7, SPTB, LSM5, SPTBN2

## CDK9
Genes: HEXIM2, AFF1, CCNT2, CCNT1, MLLT1, MLLT3, AFF4, AFF3

## LIN37
Genes: LIN9, MYBL1, LIN52, MYBL2, LIN54

## IFT57
Genes: IFT20, IFT88, IFT22, IFT54, IFT172, HSBP1, IFT80, IFT38

## ZNF24
Genes: SCAND3, ZNF174, ZSCAN32, SCAND1, ZNF446, PGBD1

## KHDRBS1
Genes: DDX5, DHX9, SNRPD2, DHX15, ZNF326, SAFB

## STX12
Genes: GOSR1, STX6, VTI1A, STX10, OPTN, TBC1D17

## TRAPPC1
Genes: TRAPPC2L, TRAPPC8, TRAPPC5, TRAPPC11, TRAPPC2B, TRAPPC12

## CSPP1
Genes: KIAA1328, GAN, CCDC138, CCDC14, CEP43

## TMOD1
Genes: LRRFIP1, FLII, MYO5C, MYO5A, MYO5B, TWF1

## POLR3K
Genes: POLR3B, POLR3C, CRCP, POLR3D, POLR1C, POLR3H, GPN1

## MRPL54
Genes: MRPL53, MRPL58, MRPL28, MRPL48, MRPL38, MRPL47, MRPL34

## PDS5A
Genes: STAG2, PRPF19, PDS5B, EIF2S2, SMC1A, SAFB, SMC3

## STAG2
Genes: RAD21, CDCA5, SMC1B, WAPL, SMC3

## PDRG1
Genes: URI1, VBP1, PIH1D1, PFDN2, RPAP3

## LEO1
Genes: CSNK2A1, SKIC8, CTR9, IWS1, CDC73, PAF1

## EIF4A3
Genes: DDX3X, HNRNPK, DDX17, CCDC9, RBM8A, PABPN1, CASC3

## CDK2
Genes: RBL1, CDKN1C, GMNN, CCNE2, CKS1B

## AFF4
Genes: AFF1, CCNT2, CCNT1, MLLT1, ELL2, ELL3

## PRKAR2A
Genes: CDK5RAP2, AKAP9, PRKACB, AKAP5, PRKACA, CEP68

## PHF5A
Genes: SF3B5, SF3A2, SF3A3, SF3B4, PRPF31, SNRPB2, SF3A1, SF3B2

## GEMIN4
Genes: XPO4, DYM, SAAL1, THADA, GEMIN8, TNPO2

## SAAL1
Genes: EIF2B4, EIF2B3, XPO4, TNPO2, TNPO3

## SMU1
Genes: IK, DDX5, DDX17, DDX43, DENR

## TRAPPC2L
Genes: TRAPPC8, TRAPPC11, TRAPPC5, TRAPPC2B, TRAPPC12

## MOB4
Genes: PPP2CB, STRIP2, SLMAP, STRN, STRN3, CTTNBP2NL

## TUFM
Genes: RPL3, RPL21, RPS9, RPL27A, RPS15A

## USP10
Genes: RPS27, RFC4, RPS9, G3BP1, G3BP2, RPS5, TSR1, RPS3

## POLR3G
Genes: POLR3B, POLR3C, CRCP, POLR3D, POLR1C, POLR3H

## POLR3F
Genes: POLR3B, POLR3C, CRCP, POLR3D, POLR3G, POLR3H, POLR3K

## STAG1
Genes: RAD21, STAG2, CDCA5, SMC1B, WAPL, SMC3

## COPS6
Genes: DDB2, CUL4B, CUL4A, COPS2, DCAF11, RBX1

## COPS7A
Genes: DDB2, CUL4B, CUL4A, COPS6, COPS2, DCAF11

## UGGT2
Genes: ARSA, NAGLU, POFUT4, CERCAM, SGSH, FOXRED2

## SEPT10
Genes: SEPTIN9, SEPTIN11, SEPTIN7, SEPTIN8, CDC42EP4, SEPTIN2, SEPTIN5, SEPTIN6

## SF3A2
Genes: SF3B5, SART1, AQR, SF3A3, PRPF31, SNRPB2

## HDAC2
Genes: HDAC1, MBD2, GATAD2A, CDK2AP1, CHD4, GATAD2B

## DDX55
Genes: DDX18, DDX56, DDX24, NOP56, GTPBP4

## SMARCE1
Genes: SS18L1, BCL7B, ARID1A, BRD7, SMARCA4

